# YY1 (part 1 of 4)

Organism: Homo sapiens
Source: Harmonizome dataset MotifMap Predicted Transcription Factor Targets
Set type: transcription factor
Association: target gene-transcription factor associations predicted using known transcription factor binding site motifs
Measurement: association by computational motif search

YY1 transcription factor. YY1 is a ubiquitously distributed transcription factor belonging to the GLI-Kruppel class of zinc finger proteins. The protein is involved in repressing and activating a diverse number of promoters. YY1 may direct histone deacetylases and histone acetyltransferases to a promoter in order to activate or repress the promoter, thus implicating histone modification in the function of YY1. [provided by RefSeq, Jul 2008] (NCBI Entrez Gene Database, 7528)

Genes (10909):
RABGAP1L, ANGPTL7, PRODH, COL6A4P1, B4GALT3, LENG1, KLHL27, HOXC5, LCA5L, MTIF2, MIR100HG, MIR4324, MIR152, BTBD10, SFI1, RAPGEF4, PHKG1, FUZ, LOC286114, IMMP2L, DEPDC5, RBBP6, FAM110B, TCAP, PIGP,
SLC22A23, ALDOC, DUSP8, AGRP, FNBP4, CD55, CCDC25, IDNK, ARMC9, XTBD1, CAPN5, MORC4, ADAM33, MPZ, ARMCX6, KLHL42, C14orf180, OTOP2, MCM6, CCDC167, BAHCC1, PPP2R5C, PDCL2, OR6B1, NDST1,
FASLG, SS18, NFAT5, IKBKB, NINL, PKD2, IL40, SYT9, MIR4668, MAGEB18, SYN2, CPT1B, PAIP1, SMARCA1, KRI1, OR6C65, CAPZA1, NDUFC2-KCTD14, CHSY3, GPR171, PIK3R4, LOC440040, KRTAP19-2, BBX, NAA30,
SCGB3A1, NEUROG1, DOCK7, TOP6BL, TRMT9B, DOCK2, MIR4732, ADGRE4P, PLK5, POU6F2, TCEAL7, LAD1, BLTP1, IFNGR1, RTN4, KRTAP9-1, HARS2, SPDL1, DEFB119, HGS, MIR1-1, OSBPL9, HBB, TBX19, LOC100506274,
MRPS16, AHNAK, HMGN2, PDE6B, CD276, PSME3, TBATA, PGLYRP2, TBCEL, GRIA1, ELN, CTSB, GPM6A, MIR32, CIMAP1A, ADAM5, NDUFA10, LRRC3B, HDAC5, MS4A6A, CFB, PNPLA6, BTBD8, MYH3, PSCA,
SNORD69, APLP2, CACNA1D, OBSL1, KLHL29, KCTD21, MIR3177, LRIT1, OXA1L, POLR3G, SNORA5C, CIMIP5, CALD1, FCGR2B, GIT2, SOSTDC1, KHDRBS3, CFAP65, NUP133, SPIC, DNAJC25-GNG10, CHN2, PCCA, RUMY4, LOC646719,
C1QTNF9, SMYD2, CIBAR1, GDAP2, RPL10, EEF1AKMT3, SLC26A10P, ASPA, ASTN2, SLC25A36, ITPR2, PDZK1IP1, ADAMTSL2, MIR142, PNPLA1, MIR4785, EGR3, CREM, EHF, SNX27, SNORD61, SP100, DNM3OS, MTTP, GUCY1B2,
PDE1A, ARHGAP4, SNORD97, CCDC140, RAPGEF1, PTPN21, LYPD8, C20orf144, EME1, PDE2A, RAP1A, CMTM3, CFAP70, TAGLN2, EPB41L3, NRP2, C16orf46, MPP4, SNORA21, MIR196B, MIR581, OPRM1, SNF8, LARGE-AS1, KRTAP12-4,
RANBP3, MARVELD2, CDH11, MON1B, CMIP, LOC729987, OR56A4, LPXN, STMN1, PKD2L2, NAB2, SNORA28, GSTM3, LOC100506801, AP1G2, CLBA1, DNAI7, FAM76A, LINC00347, DNAAF9, MIDEAS, APH1B, ACOD1, STK39, SH3GL3,
HOTAIR, PHLDA2, CDK11A, SIRAL1, NOLC1, AGO3, REPS2, MIR614, DHX32, SHMT1, ARL6, TFEB, BIVM, MIR4444-1, CLEC12B, RINT1, MIR4719, ABCB4, AP5M1, RTTN, CRYBG2, KCNQ2, SACS, SRGAP3, KIRREL3,
LOC646862, DGKZ, FARP2, IPO5, PDHX, SMCO2, LTF, MIRLET7BHG, PCDHGC5, MAPK8IP1, LCT, RPS3, EIF5, GNLY, CCNH, MIR4776-2, GGPS1, DCAKD, SNORA49, STRIP2, DRP2, MINDY2, DNAJC5B, ANAPC1, ITPR3,
BEX4, CENPA, MIR3652, CNOT3, AFF4, SEC14L6, NABP2, FBXO3, SELENOM, DHRS7C, RAPGEF5, RIN3, RNF14, DNASE2B, CALCOCO2, CHMP4C, MIR185, NTNG1, PFKP, ARHGAP40, REPS1, LOC729911, AMOT, HDAC11, IRF3,
GMDS, PTH2R, BLID, SPMIP2, FAM170A, AASDHPPT, NPC1, INTS3, MIR3180-5, NRSN1, DDX41, PRPH2, PRR9, MAPKBP1, ITIH3, PMS2P4, LETM2, COL13A1, KCNK9, MIR424, SERPINB6, MIR632, MIR4674, FGF4, IMP3,
SACK1H, GRIK2, CDT1, AGTR1, COX4I1, MIR329-1, H4C2, RAB44, PLD1, CATSPER1, PDK4, MIR3907, MIR493, CKB, TAF13, RIPOR2, INPP5F, PBRM1, SERPINB2, SAMD12-AS1, SNORD114-24, LEF1-AS1, OR2B11, BTN2A2, NHSL1-AS1,
GPX5, RICTOR, CTNNBIP1, SRRT, SLC45A3, CFAP74, MIR182, IL20, CLTC, ADAMTS4, SEC24D, OTUD7A, GJA1, RPS6KA5, LARGE2, RPL27, SOX1, SMOX, MIR548M, LOC100506172, NQO2, TCEAL2, PPP1R26, LCAT, HSPA4L,
EP400, MALT1, LRRC41, MBOAT1, PGGHG, CHAF1A, NRG1-IT3, KPTN, COL18A1, JUP, ITSN1, CASQ1, LRRK1, GLB1L3, CBFA2T3, SLC38A1, KNDC1, MATN4, PRRX1, ADGRL2, SGK3, RNPEPL1, COL7A1, MIR105-1, ERC1,
FXYD2, MIR4639, ERAS, PGBD5, MYO16-AS1, PI3, EZR-AS1, IQCF1, MED24, MIR2681, ADAM12, CEP135, GPHA2, ANGEL1, PRPF19, CACNA2D3, ATXN7L1, PKP2, LINC00028, ITFG1, PBX1, TACC3, SLITRK5, SPRR1A, EIF4A2,
ITPK1, IK, ISG15, RDH13, MKX, BMI1, DDAH1, HIGD1C, DIP2A, DUS4L, SPINK1, SLC36A1, CFC1B, CSAD, GABRA2, LRRC8B, CREBL2, ARFGAP3, CLIP4, LEO1, SLC35G2, LBH, AKAP12, APOBEC3B, SNORA7B,
STX1B, MUC4, DNAJC6, ANP32B, RBP3, NIN, OR1J2, NBEAP1, SLC24A1, LOC400620, PLCG1, DNAJC27, MIR569, LOC100507384, MIR3658, PLPPR5, SNORD96A, NARS1, CIAO1, LEMD1-AS1, OR1G1, FOXN3-AS2, KISS1, FCF1, MIR4466,
NES, MCM3AP, LRP1B, SNORD28, SPMIP6, MGAT5B, FNDC3A, IRAK3, DNMT1, RALB, OR1A2, MIR3619, SET, APOL2, ADAMTS8, SEPTIN9, PLXNB1, MT1H, FOXP2, MAD2L1BP, CYP27B1, OR6K6, DYSF, AHI1, PSMA4,
FAM3B, ENPP3, SPRR2D, CD83, SNORD116-8, SMNDC1, GARNL3, GIMAP1, RNF6, INCENP, EMC6, TFEC, GPR15LG, CDON, MAMLD1, STPG1, PRR22, PARVA, EEF1DP3, CAPG, MTMR7, KHSRP, SNPH, RPP25L, CIC,
AMIGO3, SHCBP1L, ABHD5, OPN4, COG1, SLC2A11, NDFIP1, PCDH10, KCNQ5, RHPN2, MIR5690, TACC2, C8A, PACSIN3, ARFGEF2, MAEL, MAGI1, MIR4793, SLC6A6, TBC1D7, PPP1R13B-DT, OLFML3, IGFALS, ANKRD37, MIR874,
NSG2, REPIN1, DNAJC17, CHORDC1, MIR9-2, LINC00443, TCP11L1, AP1M1, JPT2, OR1D5, AFG3L2, CYP2G1P, PITPNA, ATOH1, KRTAP6-2, NDNF, SLC17A1, PIP5KL1, RENBP, C1orf220, MADD, CCS, MARCKSL1, SLC6A12, MYO3A,
NAV2, PRSS23, MIR1914, POLL, PREB, PHTF2, DCLK1, MIR337, API5, TEX261, SARS1, CHGA, LYPD2, NAXE, PSD, PLEK, MIR5002, GABRB2, SERPINB10, KIF15, PTK6, DTNBP1, FAM110A, NSMCE4A, DUSP15,
MIR452, LONRF3, ANKFY1, SLC2A6, ACADL, SORT1, LFNG, CEP57, IGSF8, HTR3D, ANKRD63, CYP1B1, PATE2, TAF15, SLC25A42, FLJ45513, KRT73, CITED2, CDC40, MCOLN2, CSF1R, CARD14, RAMAC, CDH13, CACNA1H,
MIR4435-1, MAGED1, ANKRD36BP1, HDAC2, LCE5A, LINC00601, RBM5, ARL6IP5, PLXNA2, ADGRL3, SULT1A1, PITX2, CCDC106, MAP2K6, ABCD3, ATN1, SUMF2, MIR4277, MIR2909, MVB12A, SLC7A6, DIAPH3-AS2, TENM4, PSME4, FYRD1,
NKX1-2, IL1RAPL2, LINC00547, PDSS2, DOCK4, CASKIN1, RPSAP52, RCAN3, RNU5F-1, SPIN2A, ADGRA1, ALPK2, LINC00398, TECPR1, CECR2, LHFPL1, GTPBP1, LINC00656, JMJD7, MTF2, COX17, MIR106B, CTSH, LRP1, FSCN1,
DUSP29, KLHL30, NCLN, SNX25, RIGI, MOBP, ADAMTS9-AS2, TCP10L3, MRPL14, ITGAM, CXCL17, NCALD, PAPOLG, POPDC1-AS1, AGBL5, GSTO2, ARK2C, CLVS1, RUNX3, SCRN2, MIR1301, SNRPB, OR9G4, MAP3K5, LCA5,
PPIEL, APOC1, ESPNL, SRRM3, DPEP3, SCARNA27, OSTF1, CHTF18, PRSS16, MYRF, H19, CD300LF, KASH5, SLC22A4, LIPE, MIR3938, RARA, PRND, COL8A2, RGS18, SIDT1, LRATD1, GAS2L3, CROCC, RRAGC,
LOC100507600, CYP2A13, RAB6A, PDPN, DGCR6, ACAA1, NOTCH2NLA, EXOC3L1, FAM24B-CUZD1, SOX18, LOC283731, GID8, KLF12, DHX36, AMH, SND1, PAQR8, HNRNPUL1, PITPNM3, LOC574538, TEK, BTN2A1, ST6GALNAC1, FNDC9, PDE6D,
SLC2A10, MAP3K6, MYL10, FAM193B, LRRN4, ADCY5, SIGMAR1, NUDCD1, DAZL, HTR7, BEND5, KLF14, PPIL1, MASP2, ABCB10, CDIPTOSP, MIR183, GNAI3, PARL, ARTN, LINC00462, DEFB127, MIR5191, PENK, ACTN1,
MRPS26, PSAT1, MED21, TMEM238L, LOC100652770, SERHL2, P3H3, PSMA5, RAC1, SIGIRR, GPR3, MAP3K13, OOEP, FNDC4, ING4, FCER1G, ETV4, SARDH, NDUFAF4, BEND6, LOC728730, RGS6, SCN3B, PARD3, KIAA0930,
CYP4F11, DNAJC12, KDELR3, CCDC13, DNAI2, LNX2, LOC100130964, FANCG, HSPB9, SLC47A2, MAJIN, OR4A47, ARID2, PTX4, GSTT2, SORBS3, DNAJB2, MVK, SHF, LOC100505978, RAB26, BDNF, RGSL1, GBX1, CST6,
KRTAP12-2, RNF144A, DNAL1, SEMA3B, MIR5089, PNLIPRP1, CACUL1, MIR106A, RPA3, HSPG2, SLC6A13, DPPA3, HENMT1, STRC, MPL, CTDSPL, LINC00856, PNO1, SNORA47, DLGAP3, PEBP4, ALPL, LAMB2, NDC1, TDRD1,
HACD2, DPY19L3, DNAJC13, TCTN3, EIF3I, LOC100505782, SYNPO, LOC389247, DPYS, PPFIA3, AVPI1, PHACTR1, RSPO3, MIR3128, NEFH, MTCH1, AK8, SSRP1, MIR629, RARG, SDCBP2-AS1, C1QTNF7, NUP88, MIR505, HLA-DRB1,
LAMA3, DTD1, MGC16275, EXTL3, ATXN8OS, SF1, GPRIN2, ETV2, FANCD2OS, PRAP1, ANKRD49, SLC5A12, KRT23, PAN3, LINC00892, GNAS-AS1, ACSF2, INSYN2A, ADH1B, IL9, MIR5681A, ANKRD66, LILRA3, LACC1, PPP2R2B-IT1,
B3GAT2, MIR5685, HRH2, ERCC5, EQTN, EDC4, MIR766, RNF32-DT, CEP170P1, HIF1A, DRAP1, LYG1, MIR4253, PRSS27, KIAA1549L, PIK3C2B, FLNC, MIR4292, RIC8A, TAB2, CLIC6, TENM3, MIR920, GAS1, CLGN,
ADCK1, CFAP96, CRABP2, INPP4B, LIN37, OGG1, ARMH1, DYRK1A, MUM1, SEMA4B, REG1CP, SOD1, COPRS, ROGDI, SNORD21, HSD17B7P2, RAC3, RWDD1, NPDC1, CHURC1-FNTB, KCNJ6, FREM3, CDR3, RAB35, FAM171A1,
PCBD1, PDGFA, MIR3158-2, OR10K2, EXOSC4, HS3ST3A1, SH2D2A, CCDC38, ELF4, LOC285627, KREMEN2, CEP126, PIANP, SLC75A1, CD200, KDM8, KCNAB1, SSTR3, NEMF, SENP5, SLC44A2, ITIH5, FADS2, LEFTY1, EYA2,
FRMPD4, MID1, PAX6, OSBPL1A, KNTC1, FAR2, ISY1-RAB43, PPARGC1A, NOTCH3, CPLX2, EIF3G, ANKRD55, AGBL1, CD226, EVI5L, MYL6B, BPIFA1, ITLN1, LRRC66, ORMDL3, OR5I1, SNORD93, RAB3B, MLF1, IFIT2,
BRMS1, CYB5R2, BCAP31, LTBR, NPC2, LIPC, FASTKD4, MPC1L, CEP68, HDHD2, RFX1, DCK, LOC100630918, IBSP, CNOT6, DLL4, CDH20, EOMES, LOC145845, GHRLOS, ENAM, RAB7A, IQCF4P, ATP6AP2, C22orf31,
FAM194C, OSBPL7, MSLN, COL6A3, KRTAP19-6, MAST3, HOXB-AS1, AKAP8, DPF3, VSIR, PTRHD1, ABCC9, PLAUR, DLGAP4, SHARPIN, SLC22A11, CEMP1, EHD1, TFAP2A, NALF2, PGS1, CCDC102A, BTF3, RPL18, SYTL5,
IGSF11-AS1, MCUR1, ATP5MC1, BIRC6, APOA2, GFOD2, SPRED3, MECOM, SPART, CHKB-DT, TFAM, ACTR3, CCDC92, NUDT16L2P, RAB30, DNAJC5, IGDCC3, CHCHD6, EPS8L3, DOC2B, ELOVL1, HOXA1, DIP2C-AS1, MTDH, C15orf32,
GOLGA4, SMIM1, GYPA, LOC100996455, SLC16A10, SNORD113-2, SYNE1, MEAF6, SPRR2F, LSM7, ENTPD2, LINC00639, ANKRD22, NRBP1, IVD, MIR4759, NOXA1, NABP1, CPE, COL17A1, RPS6KL1, OPLAH, MIB2, RNU6-31P, SCYL2,
R3HDM1, MIR4310, MAVS, FDCSP, EFS, SNAI3-AS1, LOC730183, HLA-DRB6, MS4A15, LDHAL6A, SLC22A13, FOXO4, CISH, HEXIM2, KIAA0087, RASAL1, DYNLT5, KHDC1, SERPINB9, HAPLN1, FOXN1, MOGAT1, STRA8, PAPSS2, AFG2A,
BAIAP3, OTOR, GLP2R, PNMA2, LAT2, ACTN4, MIR3132, CELF4, PVRIG, TFF2, PHF3, PRRC2B, DUSP13B, SCGB1C1, PNKD, PLA2G10, PEF1, MIR136, SZRD1, MIR129-2, STX6, MIR503, KCNN4, MIR5100, MT1F,
IQCH-AS1, CEND1, ABCC3, TAFAZZIN, PEAR1, SLC31A2, GMPPB, MBP, GLT8D1, LDB3, RLN2, SP5, MAPK6, SYDE1, DNAJB5, EIF3A, SLC7A7, GLYR1, GPR68, PPIL2, SARS2, IL9R, GPR137B, LOC100506895, KCNA5,
RNASE7, CD160, IFRD1, LMTK1, HIP1R, HCAR1, NEDD9, SYTL4, MIR340, RAX, ANKRD24, MIR3158-1, MIR494, ADCK5, CLDN5, KSR1, F13A1, FLJ16124, MIR483, ISOC2, PIAS3, GSTA4, PSEN2, DGKB, CPOX,
FLRT1, ADAMTS10, LINC00701, LCP2, PRELP, LOC158435, SELENOO, AIPL1, ST3GAL6, CALM2, LAMB3, MAGEB16, EML4, MIR199A1, GRIK1-AS1, AGXT, PXN-AS1, GRAMD1A, LOC400927, CRIPTO, C5orf47, CAMK2A, CLK4, ACTC1, OR5K4,
POU5F1, AACS, MIR4636, LRP3, MME, AQP3, CAMK2N2, CYP7B1, NFYC, SUN2, PPM1E, KRT86, COPZ2, MFAP3, MIR3145, MIR1185-1, LLGL1, NXPE3, LRRN2, FKBP8, OVOL1, DPYSL5, CHRNE, LOC652276, LOC91450,
IQGAP3, GPR65, EWSAT1, DRC2, MICOS13, BCL6B, CPEB4, MAGI2, PRKCQ-AS1, PHLDB2, BAP1, OSBPL8, PIGB, SERPINB13, GCN1, ANAPC7, FN1, SLC5A5, MANF, CIMAP3, GEN1, NTM, LINC00229, OXR1, LTBP3,
RTCB, APOM, LINC00558, CST3, MT2A, GALNT11, RECK, MIR4705, PLAAT4, LINC00327, FAM171B, ATL3, OR4D2, CYBB, SEMA4G, KLHDC4, G2E3, ARC, MATK, MCU, SYNE2, DHX38, GTF2B, CD52, DR1,
SLED1, MSANTD3, NUP93, CAP1, HEATR3, PRELID2, LSM2, KLC1, C10orf105, ATG14, STAB2, PHF1, LPGAT1, GKN1, SLC44A5, APOD, FRY, ESRRA, DIAPH1, PIF1, PAK6-AS1, AKR7A2, DSCAML1, MIR4787, C1orf21,
IQSEC3, BRAT1, HNRNPUL2, LINC00470, GCNT3, CAPN12, FAM117B, PSRC1, MIR1228, NELFE, FYB2, ACSL5, SPAG5, SERPING1, KRT72, HMX1, SRP54, MS4A2, CCL15, PCDHB17P, HSPB8, OTX2, MPHOSPH6, LGMN, SLC2A1-DT,
LOC339298, MIR600HG, CAPN6, SPG11, DLD, CFAP97D1, MIR936, FOXI1, LOC100289230, MIR3650, MAN2A2, NCOA7, PRDM16, COG8, MARF1, FCER1A, ARHGEF15, LOXL2, LDLRAD4-AS1, CAV2, MAL, KDM4C, LRP2, NUP62, HELT,
AAMP, CPLANE1, MIR5696, HNRNPK, TC2N, FERMT2, PABPN1, PLCD4, EPHA3, SEM1, DRC9, SLC2A5, GPR119, MYH9, SLC60A2, PRKAB2, RPS20, RBM17, CAMK2N1, RBMS3, EEF1B2, SEPTIN7, CCDC149, SERPINA9, CLCN7,
ISM1-AS1, MIR23AHG, CD36, DBNL, MCOLN3, LOC284865, PHACTR2, ATP1A2, MCTP2, PEX11A, HMBS, ALKAL1, MIR653, SLC25A19, HDGF, NPY5R, COG2, MYO19, MSMB, PIAS2, CCRL2, SPIRE2, LOC148709, RPL3L, BBS4,
PABPC1L2B, PLS1, PDE3A, SMC2, ANGPT4, RNFT1, KRT74, ARL13A, CCNB2, RXFP1, GARIN2, BRSK2, CXCL11, ASB8, ERAP1, CLEC1B, POU3F1, PPP4R3A, KLF17, LOC100130691, CNTROB, KCNA4, SVEP1, NGDN, DSCAM-IT1,
P3H2, SPAG6, OTOL1, KRT14, ACTL9, PTPN7, FAM114A2, MYO5C, HDAC9, DPF1, STAT5A, MIR548AD, SHISAL2B, C2orf76, MIR3154, HEXIM1, NCOR2, BMP8A, CR2, A1CF, CIBAR1P2, SUPT6H, ADM2, LINC00870, CNFN,
CNTN1, EPHA6, CBLC, NGEF, GRAMD4, NTF3, AGR2, CEP295, CHRM3, DNAH10, ADRA2A, GPR39, AURKAIP1, CCDC71L, ASB3, NPPA, MOV10L1, SLC43A1, BTBD16, IQCF2, SNORD96B, IRF6, CCL18, BSN, NR4A3,
NBL1, GUCY2EP, APPL1, GPIHBP1, GABRD, RFC5, OSBP2, PRSS3P2, OTOGL, SNORD123, CBLN2, DNAJC7, SMCP, AMD1, MIR378E, DHX15, RASSF4, RAB43, CLEC17A, STAU2-AS1, GMPS, ART4, LSP1, SNORD116-29, MIR2277,
CARD10, AFF2, IGSF21, KRTAP10-3, DYNLL2, SKIDA1, ENGASE, NKX2-8, HFE, SFT2D1, QDPR, HRH3, NDUFC1, DIP2C, NME7, RFC2, MIR4641, CDRT7, TAF9B, HNRNPL, FLYWCH1, PBXIP1, BUB1, SPR, ANXA2,
MIR548AS, NOC4L, BACH1, SLIT3, MIR148B, RTN3, GTF2E2, TBC1D1, ST6GALNAC5, FBRS, DYNAP, MYO15B, DCBLD2, HP, LTC4S, GLB1L, RAD50, CDCA2, CDC45, GP9, LDLRAD4, PLEKHF1, CSNK1G3, DNAAF3, IRX2-DT,
SDR9C7, SGMS1, LOC100129518, ARHGAP35, ERBB2, CCDC50, PRDM10-DT, ATF2, TFE3, PSMB4, SNORD70, FILIP1L, MYADM, CCDC70, CHST13, GSTM4, MYL2, CASC3, AP4B1, KRT13, MIR4252, SH3GLB1, TCHHL1, CAPN10, LINC00885,
MIR4782, PANK1, SBF2-AS1, CWC27, NDUFA11, SMAD3, ODAM, MED12L, C5orf15, GREB1, NEBL, PALS1, TF, CBY2, RAB10, MIR4279, SS18L1, SLC35F1, CALML3, PDE7A, MYOM1, HAND2, IDH3A, NAPSA, RPIA,
ADAMTSL4, LINC00840, FBXL8, LDLRAD3, PRELID3B, CDKN2C, RBCK1, DNAH11, MUC19, SKAP1, CD8B, CNKSR3, EIF2S1, PCDHB7, LOC1720, EIF1, RCBTB2, KIF21B, KIF24, EPB41L2, PHKB, BRCA1, SENP1, RAB34, CAPN13,
DHX34, RPS16, PSMC4, S100A14, MUC15, RNF2, KCNJ2, HSPA12A, NHEJ1, CLNK, OR2Y1, EBNA1BP2, DVL3, ANO2, PLB1, CNTRL, SUCLG1, POLD2, CCDC81, ITK, LOC285626, LOC100271832, DLG5-AS1, LRRC7, HDAC4,
DYNC1I2, MIR1182, OR5AN1, SCN3A, ANG, DARS2, NYX, SLC25A20, DRC5, ABHD15, LOC100507373, SPINT1, POP7, CSNK2A1, MCIDAS, AWAT2, ENTPD5, H4C3, MAGED2, NOL9, OTUD5, RUNDC3A, RRP8, IGF2-AS, FASN,
PCBP4, ALDH3A2, CC2D1A, CASP8, CSPP1, CRB2, ABHD11, EPX, JAM3, SRMS, ATP6V1D, NEGR1-IT1, GAK, FSIP2, SLC35G1, IDH1, S1PR3, SLC25A12, AMER3, CDH22, CCDC28B, MIR551B, TEF, LOC253044, MRPS15,
MIR3130-2, MIR2392, LMAN1L, SSMEM1, MEX3B, GEMIN6, MROH5, MRPL46, PRKD2, NDUFB1, SNRNP48, HEXB, SNORD32A, QPRT, DDB1, PXDN, MIR1229, GJB1, KCNK3, FOXF1, LINC00886, MIR4456, PRPF3, CEP43, RIT2,
PPEF2, DAPK1, MIR197, PLEKHG1, NEFM, OPA1, CSNK1G1, IL1R2, GLB1L2, MDH2, FBXO32, MRPL58, SRSF11, BLOC1S1, LPIN1, CCSER2, SLC30A3, HMHB1, PLXNB3, NLE1, MIR9-1, BGN, LINC02902, KCNK4, MIR4764,
NINJ2, LINC00696, PODN, MIR4486, ANKRD1, ARFGEF3, MINPP1, FREY1, BCAS4, RPS6KA1, LOC283070, PPP4R2, MIR383, CLTB, RNF222, PPTC7, SLC5A10, SERTAD4-AS1, DYNC1H1, RAN, CDC37L1, NENF, ASCL2, ATP8B4, TBPL1,
COX8C, RBMS1, PHF5A, CASZ1, PPP1R12B, LRGUK, BCR, NVL, PRSS42P, MPP3, LOC388282, LSM10, TDRD3, TFDP3, IFNA22P, COXFA4L3, MINAR1, LINC00670, LINC02873, NCAN, GRN, PABPN1L, PAFAH1B3, SLC6A1, CYB5R1,
MIR675, CCND3, SF3A2, SERPINB5, PTGS1, MST1R, LTA, PLAC9, NEK1, SP140L, NDUFA3, MFAP5, AXIN2, QTRT2, TBX22, MIR4488, MIR4510, MIR711, PDE7B, IGF2BP1, BMP1, DNM1P35, CCDC80, SNORD98, CDAN1,
CLDN12, PTPN6, KCTD16, CACFD1, PCDH17, TERB1, TBX18, DNAJA1, C4B_2, PPIB, VXN, NPFF, GCNA, LOC151484, PRDM1, CCL2, ZNG1A, PALM, AP5Z1, ANKIB1, HLX, SMYD3, NKX6-1, MIR296, AGPAT4-IT1,
PTGFRN, OR4C45, TACC1, CIMAP1B, MIR3170, FSBP, CFTR, NEDD8-MDP1, BLNK, FBLN1, OPN1LW, ABTB3, SRGAP2D, MYSM1, SARM1, MAMDC2, CHDH, ATP5MG, ARSG, SH2D1A, FOXO3, LINC02089, SCARF2, TAS1R2, RHOQ,
STAT6, FXYD5, ATRAID, PLVAP, COL27A1, TACR3, AP4M1, LALBA, OR2H2, GRAMD2B, LINC02905, DSCR9, CNTN2, ALDH3A1, KIRREL2, LGR5, COX6B2, RNF32, FRRS1, EVC2, LGALSL, CEP95, PTCD2, SLC2A7, MPV17L2,
GNG13, CTF1, NOP58, DDX12P, SETD1B, PRKAG3, OR1L6, BIRC7, CHFR, NACC1, CTSL3P, MGME1, NPVF, KRTAP1-4, MSRA, GPR161, GADD45B, SLC25A5, MIR4475, RLF, LOC100130264, SIX4, PRF1, FBXW4P1, AIRN,
STOML3, LURAP1, GABPB2, SPSB1, SCUBE3, ETFDH, EHHADH-AS1, DISP3, FHDC1, MUTYH, ABCB9, RIPK4, MCF2L, C1QTNF12, LOC100131691, ARFIP1, BIN1, TBC1D9B, CTDNEP1, GRHL3, EBP, CREB5, PHF6, INA, OR1N2,
GGT7, NPHP4, MFSD12, BIN3, KANSL2, ABCC6P1, MED22, CACNA1G, LHFPL6, CTTNBP2NL, NOXO1, GGA3, PDCD6, LYRM9, PI4KB, H2AC14, SMAD2, SMARCB1, SORCS1, PIGO, CLEC16A, NCKAP5L, RPL34, FOXM1, PSMD3,
LOC440173, STX16, FAP, NME6, HIF1A-AS2, AKAP1, FER, PSMB5, COX7B, MIR5192, NDUFB7, HPRT1, PAX5, AFG2B, HOOK3, NUPR1, IFFO1, SLC38A9, REEP4, GPLD1, MYL7, MFN1, IGSF3, B3GNT3, MLIP,
EPHA8, NUDC, MPC1, AGAP3, PKHD1, LATS1, SLC34A2, SCN2A, KPNA3, PRIM2, NECAB1, COL9A2, CFAP161, NPM1, MIR3679, CSF1, HYCC1, LOC400794, SCAF4, C6orf163, KLHL31, ADIPOR1, ADRA2B, LINC00488, COL16A1,
RBPJL, ABTB1, NUDT14, DHX58, NDUFA2, SALL2, ACER3, OXSR1, RHCG, KIF12, RNF40, CCKAR, CCDC12, MAPKAPK3, HM13, ARPC5L, KYAT3, CERKL, FBN2, FCHSD2, SPOCD1, CXCR6, MPO, FHL1, ADH5,
CHAF1B, GAS2L1, APOH, RRP1, SLC3A2, ELK4, SGCE, HBA2, HELZ, ABCE1, AP1S3, LGALS7, MMP23B, MGST1, RIMKLB, RNF145, IQCF6, GNG4, IL12RB1, APC2, CORO2B, DACT3, PTPN4, WASHC3, CLDN20,
GDF10, PRDX1, GSX2, PRR14L, NAALADL2, SLC25A16, KIFC2, HTRA4, CYBC1, RPS14, KRTAP27-1, LOC286370, NOMO2, MDM4, PSMD10, GC, PDZD9, CLIP1, MIR944, ANP32E, GNB5, FAM13A, STPG4, RPP40, MIR5194,
SORCS2, MGMT, DMRT1, SLC26A8, MOCS2, IDH2, LINC00158, EZH2, SHB, ANTKMT, PIMREG, SLC8A1, SMAD1, FGF17, SNORA63, FLT4, KLF5, CLN3, TEX13A, IRF2, KDM1A, ADORA2A-AS1, ATP2B3, RNU6-16P, THAP12,
CRLS1, HHIP, LYVE1, POMC, GSDMB, PTGER1, LEPR, CD274, SPOCK2, MED13L, GRIPAP1, KRT25, N4BP2L1, PEX16, MAGEB3, FGD5-AS1, KMT2E, ACER2, SPAG1, TARBP2, AIRIM, M6PR, GLG1, MARCHF3, CAV1,
RUSC1, MIR1237, N4BP3, SPTLC1, MTM1, PRKCQ, BRK1, PDIA2, NR3C2, MIA3, SH2B1, NEURL3, ROR1, LOC145783, SLC61A1, DEFB110, SUPT20H, MIR548K, CSMD1, ADGRA3, QTMAN, DGKA, AMACR, SNHG12, AKR1A1,
ACAD11, GABRA6, RAB21, KIF2B, PRKAG2-AS1, ITGB1BP2, OTX1, MAPRE1, GRPEL1, GPX2, FBXL18, DYNLT2B, DNAH12, TBC1D8, OPRD1, C4orf33, POLI, SLC25A28, OR1F2P, MIR646HG, SF3B1, LRRC32, HMCN1, MIR194-2, ARL5C,
CDK2AP2, ITPRID2, PRTFDC1, LRRC37A4P, EPHX3, ITPKA, GRIN2A, PABIR1, CGRRF1, KCNH6, ANKS4B, AMZ2P1, ITIH4, C5orf22, SLC46A2, CA14, SNORD112, BST2, RALGDS, DDA1, COMMD7, IL1RAPL1, CEP70, IL5RA, IRF2BPL,
MAL2, IMPG1, MARCHF8, MAP2, NFKBIE, POU2AF1, UTP4, SMTNL2, PLXNA4, CPLX3, SUFU, ARHGAP27, GAB2, PRKCG, SMG7-AS1, ANKRD42, GPR12, LRTM1, PTCHD4, ACSF3, MACC1, PROC, MYH2, GABARAPL1, LOC151760,
HEXD, LSM1, AURKC, NDC80, EPHA2, PLEKHO2, FAM3C, PYCR2, CCDC200, MIR1181, ADAM11, POMT1, LCP1, FFAR1, KLC3, LOC728637, HLA-DPA1, STOML1, ITFG2, MIGA2, TAX1BP1, CLCA2, CDH19, ATP1A3, PCDHGA4,
C17orf75, CHST8, RASA3, HNF4A, LOC100499194, CHADL, CARD19, MIR4717, MYEOV, GDPD4, PIK3IP1, MIR3653, CIAPIN1, BPGM, IGFBP5, ABHD17A, SLC10A5, MRPS9, CDKN2B-AS1, CASP2, ARL14EP, KRTAP7-1, DPF2, SLC22A8, ADGRG1,
CFL1P1, STOML2, EIF2AK2, PMM1, ITGB6, BEX3, PACRG-AS1, GREM2, CUL7, AAGAB, GGCT, RAB18, FAM209A, C16orf78, BACH2, NELFB, HILPDA, PSMD13, AMOTL2, ATP8B2, KIAA1328, LOC100507217, CEBPE, GNG12, SLC25A51P1,
MRPL9, DMRT3, SRSF2, ISCA2, NOVA2, IL12B, SEC14L1, NHLH2, ARHGEF7, RB1-DT, NPHP3-ACAD11, ADM, KPNA6, LINC00578, PDPR, DIRC3, MIR2355, PHEX, PPM1A, NRAP, C11orf68, MYD88, MROH7, ORAI2, NR3C1,
METTL9, RBM19, MRPS23, HAGH, KDM6B, MIR216A, PKLR, SERTAD1, STK32A, CSK, HNF1A-AS1, S100G, NSUN4, ADAT2, HSF2BP, ACOT1, CLIP3, HNRNPA1P33, PNPLA5, PSMB1, ABCA9, MIR3616, MIR33A, MAP7D1, TOGARAM2,
PGAM1, ABHD12, ECT2L, ATP2A2, GRIK5, FASTK, GALK1, AP1S2, SOCS1, GSDME, LINC00900, CRTAM, MIR592, BTAF1, P2RY6, LINC00457, CALCOCO1, RAB2A, IFNG, SACK1A, HSPB2-C11orf52, ALPK1, RGS3, RMDN2-AS1, FHL2,
TIMCC, LOC339862, ALDH3B1, RHEBL1, SLIT2-IT1, PCDHGB6, HS3ST4, IGF2, GALC, IARS1, ANXA10, KCNH2, SLCO2B1, PIEZO2, LOC100192426, KRTAP20-1, HEATR5B, CEP20, NEK6, MFRP, PTPRA, RCOR1, KCNH8, FOXJ1, COQ10B,
GPC6, BRD2, SLC38A11, PTGR1, ABCB11, ASB2, LRRFIP2, SETD5, EFHD1, STEAP1, ARHGEF25, MPDU1, MAST1, NDST3, RAB5C, CACTIN-AS1, NAT16, PTPRF, EVX1, AKT3, CLLU1, MS4A4A, CHRDL2, PAK6, FGL1,
SMIM17, GABBR1, FHIP1B, DNAJC2, CR1, ARHGAP1, SULF2, NUDT12, R3HCC1, SYT5, COPA, LOC100132891, NF2, CDX4, LOC100128568, SP3, DDX56, MPZL1, MIR129-1, LONP1, ADAMTS9, SFR1, H4C16, CCNI, NPW,
FLJ42393, GPR137, CT47B1, PSMB8, NKX6-3, SLC26A4-AS1, RETNLB, CABP2, LHX2, PCDH11Y, CDK5RAP3, PPT2-EGFL8, OR8U3, MYADML2, MIR4804, PRKRA, R3HDM2, SLC35H1, CXorf58, IFT27, PPIP5K2, NEK7, AXL, ATF7, RGS7BP,
CCL19, DOCK3, NFE2L1, MIR4266, RIN2, DCHS2, OR9Q1, STEAP3, DNAJB4, DPH2, DNAH3, PARD3B, NMT2, RPL26, PIGT, AA06, SALL3, DCTN1, HSF5, DAOA-AS1, GPR179, INO80, SHISA8, DHFR, SNORD66,
SNAR-F, KAZN, PPIH, EBF1, ILF2, LRRC49, STX10, ABHD17B, CCDC166, RASEF, PDS5A, C2CD5, SLC25A48, GTPBP3, SLFN14, SNORA71C, ANKRD61, MIR181B2, ALDH3B2, KHDC4, MDH1B, CCNT1, MANCR, RELA, CLEC4A,
APTX, EPB41, GEM, CCAR1, DDX47, TAF6L, SLC25A29, CLDN18, FKBP9, A4GALT, LYL1, PPARD, AGFG2, MIR3663, KLC2, NRG3, ANK1, ITGB3, AREL1, GPR158, POLE4, MNDA, CYP1A2, MT-TA, KIF2C,
SNORA52, LRRC20, MYH16, PNLIPRP2, CDC42BPB, NUAK2, PAQR3, MRM1, LRRC34, MX2, PCSK5, BPIFB3, LOC100130417, MIR4303, ADH1C, SPAG11B, LOC100131047, POF1B, PPP6R3, ITGB1BP1, TAC4, ITGA3, PLK2, LINC00525, EPCIP,
GDF7, KIF5C, PPP1R7, INTS9, SSB, AGFG1, SOST, MIR603, CCDC146, DMKN, CD1C, MIR601, AKR1C3, SIGLEC1, HSD52, GDNF-AS1, MIR4652, NRG1, BRIP1, DENND1C, DKKL1, H4C4, KIF1C, FGGY, MIR4315-1,
SLC17A2, HJV, EIF3B, TBXAS1, ARL4D, ITPRID1, NUP205, RFPL4B, HEPHL1, CCDC126, RPL21, SNHG4, SLC17A5, ADAMTS17, GABRA1, BIRC3, SAMD14, FLT3LG, RPL37A, LGALS1, AHRR, MIR508, ARHGAP45, ICA1L, GPM6B,
RPS6KB2, ADIPOR2, SLITRK1, LINC00502, NRIP2, SNORD114-10, C1orf122, REG3G, FSTL1, PCDHGB2, LEKR1, FADS1, HOXB-AS3, NEDD8, IMPDH2, RNU5E-1, TMEM8B, C10orf95, SIPA1L3, OR13C4, POPDC2, RELB, RAB33A, MEPCE, RPS19,
OR8D4, MIR375, BPIFA3, ESRP1, EIF4G3, SERPINF1, APOC3, CCDC150, SLC4A4, SNORA55, LOC100134368, SAP30, SATB1, H1-2, PAX1, NCKAP5, CSN1S1, SCAF11, HTR5A, MIR585, SIAH2, PPP1R1B, TENM2, SEC24B-AS1, MIR377
